Organism: Homo sapiens
Source: ChEA3 tissue library, fibroblast
Content: genes co-expressed with the factor in samples of this tissue

Co-expressed genes (300):
MTCYBP2 RP13-483F6.2 RP11-182J1.11 TMEM89 RP11-241J12.1 ST13P4 RP11-177A2.5 CYCSP10 TREML3P PIGFP2 RP13-150K15.1 VN1R82P TRBV26OR9-2 WDR4 SLC9A6 ZNF667 NIT1 RP11-757C15.4 ZNF528 RP11-529G21.3 RP11-224O19.5 PPP1R12BP2 BGLAP AC008834.2 EEF1B2P3
RP11-94P14.1 ZSCAN26 BOLA3P3 CTBP2P1 COX7CP1 SLK CDIN1 GPR183 TAPT1 CTD-2576D5.2 ERMP1 RNF19A WDFY1 CERT1 RPS12P31 DNM1P34 UBE2CP1 NPIPA5 RPL21P44 NAP1L4P1 ARL13A LRRC37BP1 DDX50P1 RPL21P32 UBL4A
RABGAP1L RP11-102M11.1 RP11-56H16.1 ASH2L NRSN2 DUSP18 DSN1 BMPR1A MCU LPCAT4 SDHAP1 MBNL2 HAUS1P2 KCNJ5-AS1 AF224669.3 SIGLEC16 CLNS1A EXOSC10 RGS17P1 RP11-407P18.1 PHB1P19 MAN1A2 CH17-39B16.1 MTARC2 AC092651.1
ELMO2 ABHD3 ZNF326 MUSK TXNP6 SLC36A1 PAX3 BRCC3P1 RPSAP6 DCBLD1 SHC4 RP4-635E18.9 MMS22L MT1XP1 ERCC3 RP11-460E7.8 SPMIP11 FTLP8 RP11-46I8.1 STXBP3 SH2D1B RAB9B RP11-115A14.1 TRAPPC13 ATG4C
SLC16A5 DUSP2 BET1L RP11-462B18.1 EID3 CTD-2510F5.6 C9orf153 CDYL2 FBXL5 VPS26C ZNF142 CCT3 RP11-51F16.8 SETP7 SNX6 PYM1 XXBAC-B476C20.10 C9orf40 TGM3 C6orf136 SAMM50 SLC22A5 NDUFS1 UGT1A10 SLC26A6
SPATA33 HMGXB4 DHX36 ZNF83 APOOP5 ANKRD36B AC107081.1 RP11-609L3.1 SLC18A2 SYCP1 HSPB1P1 TZMP1 HDAC7 AC244489.1 RP11-12K11.1 EXOSC7 RAD17P2 DPH7 ZNF511 TAB3 SPTBN5 NPIPA8 VPS13A POLR2J4 QSER1
TEKT4 DPEP2 SLC71A2 COX4I1P2 CHRNA6 ZNF324 ATP8B3 GALNS MLST8 AOX2P IL2RB ISCA2 MRRF MAGEB10 ARHGAP6 IFT122 SLC7A11 PRSS12 MTERF1 CDAN1 AC073900.4 RP11-320A16.1 HAUS2 RP11-574M7.1 CTD-2568A17.1
ECPAS SPIRE2 SFXN5 ZNF836 RNF217 TRAPPC2B DCUN1D5 WASHC4 SPCS2P1 TMEM221 SEPSECS TASP1 ZNF136 DIO2 CEP57L1P1 USP47 CLRN1 CFP OSTF1P1 PMS2P5 RP5-901A4.4 ZC3H13 SEC63P1 RP11-116K4.1 ARFIP1
HDDC3 SPAG8 CEP85 SPTY2D1 RNF216 FBLIM1 APOF RP4-665N4.4 RANBP2 KCNMB3 MTFP1 EDEM2 SLC25A5P3 TXNRD3 FAM217B SETX RPS26P55 ANKRD65 ZBTB17 RPL10P14 NOS2P3 OSTF1 EVI5 C6orf163 RP11-159D12.5
SCARB1 TECR AC010132.11 FUT4 BNIP3 MUM1 RP11-100G15.7 SGMS2 WBP1 ADRA1D TMEM35B RP11-576C2.1 ARMC9 MOGAT1 SHOX2 USP13 RP5-878I13.2 MDS2 ZNF518A CTB-50E14.5 IGHMBP2 STAC HNRNPA1P20 IGHVII-30-43 RP11-305M3.2
SCNN1G CH17-5A7.1 RPSAP67 SSX7 NOP14 ATF4P4 NDFIP2 RP13-104F24.1 BAZ1A ETFDH ANXA13 WAPL ARX CARS2 ABHD6 GPATCH11 PISD RELT BRD1 RP11-715J22.1 CHIAP2 TRERF1 RP11-227H15.7 TMEM80 PRKCA
RP11-420H19.3 BCO2 RP11-166B2.1 TMED6 PPIL4 LOXL3 ELOVL6 NPFFR2 RIBC2 AC004824.1 AC004824.2 AMMECR1 ATP5MGP2 AF186192.5 TTC4 RPL7P57 RMDN3 PCIF1 TMEM62 KRT18P59 TMPRSS12 ATG14 CDK5RAP3 IL2RG AL645728.1

Transcription factor: ZNF239 (zinc finger protein 239)
